# (s)-CR8

Organism: Homo sapiens
Source: Probes & Drugs

Targets (6):
- CCNK (cyclin K): cellular pActivity 7.8
- CDK1 (cyclin dependent kinase 1): inhibitor; biochemical pActivity 7.22
- CDK9 (cyclin dependent kinase 9): biochemical pActivity 6.96
- CDK12 (cyclin dependent kinase 12): cellular pActivity 7.8
- DYRK1A (dual specificity tyrosine phosphorylation regulated kinase 1A): inhibitor; biochemical pActivity 6.05
- CDK5 (cyclin dependent kinase 5): inhibitor; biochemical pActivity 6.92
